GO term: female meiosis chromosome separation
Species: Mus musculus
Database: Gene Ontology annotations
Description: The process in which paired chromosomes are physically detached from each other during female meiosis.
Identifier: GO:0051309
Synonyms: chromosome separation during female meiosis; female meiosis chromosome resolution
Parent terms: is a female meiosis chromosome segregation; is a meiotic chromosome separation
Aspect: biological process
Evidence codes: IGI genetic interaction; IMP mutant phenotype; NAS non-traceable author statement; TAS traceable author statement

Genes annotated directly (4):
- Ncaph (non-SMC condensin I complex, subunit H): involved in, IGI with Ncaph2 (part of female meiotic nuclear division; occurs in oocyte; occurs in ovary; occurs in nucleus) PMID:25961503
- Ncaph2 (non-SMC condensin II complex, subunit H2): involved in, IMP (part of female meiotic nuclear division; occurs in oocyte; occurs in ovary; occurs in nucleus) PMID:25961503
- Sycp3 (synaptonemal complex protein 3): involved in, NAS PMID:15305061
- Top2a (topoisomerase (DNA) II alpha): involved in, TAS (part of female meiotic nuclear division; occurs in oocyte; occurs in ovary; occurs in nucleus) PMID:25961503
